Compound: Kinome_3834
Species: Homo sapiens
Database: DSigDB
Evidence: kinase inhibitor profiling, Roche panel

Targets (3):
- PRKACA (protein kinase cAMP-activated catalytic subunit alpha): Ki 3.16228 nM
- ROCK1 (Rho associated coiled-coil containing protein kinase 1): Ki 0.794328 nM
- ROCK2 (Rho associated coiled-coil containing protein kinase 2): Ki 0.630957 nM
